# UDP-N-acetylglucosamine biosynthetic process

Organism: Candida tropicalis MYA-3404
Source: Gene Ontology annotations
Aspect: biological process
Evidence codes: IEA electronic annotation

The chemical reactions and pathways resulting in the formation of UDP-N-acetylglucosamine, a substance composed of N-acetylglucosamine, a common structural unit of oligosaccharides, in glycosidic linkage with uridine diphosphate.

Genes annotated directly (2):
- GNA1 (glucosamine 6-phosphate N-acetyltransferase): acts upstream of or within, IEA
- UAP1 (UDP-N-acetylglucosamine diphosphorylase): acts upstream of or within, IEA

Identifier: GO:0006048
Synonyms: UDP-GlcNAc biosynthesis; UDP-GlcNAc biosynthetic process; UDP-N-acetylglucosamine anabolism; UDP-N-acetylglucosamine biosynthesis; UDP-N-acetylglucosamine formation; UDP-N-acetylglucosamine synthesis
Parent terms: is a UDP-N-acetylglucosamine metabolic process; is a nucleotide-sugar biosynthetic process; is a amino sugar biosynthetic process
